Organism: Homo sapiens
Source: LncTarD

Positively regulated targets (1):
- ALDOA (aldolase, fructose-bisphosphate A): Pancreatic cancer, ceRNA(miR-122), cell proliferation(+);cell invasion(+);tumor growth(+); PMID 31384177

Regulator (lncRNA or gene): DIO3OS (DIO3 opposite strand upstream RNA)
